Gene list: REGULATION OF GENE EXPRESSION AND PROTEIN MODIFICATION
Species: Homo sapiens
Database: Enrichr library CM4AI U2OS Protein Localization Assemblies
Set type: subunits of a protein complex or assembly
Resource: https://cm4ai.org/

Genes (10):
DUSP16, KDM3A, MAPKAPK3, MAPKAPK5, POGK, RBM11, RNF220, RPS6KA5, TCEAL1, USP7
